microRNA set: APEX1
Species: Homo sapiens
Database: miEAA, miRTarBase mature

microRNAs (53):
hsa-miR-100-5p, hsa-miR-1197, hsa-miR-1226-5p, hsa-miR-1245a, hsa-miR-128-3p, hsa-miR-1293, hsa-miR-135a-3p, hsa-miR-17-5p, hsa-miR-185-5p, hsa-miR-1914-3p, hsa-miR-1915-3p, hsa-miR-216a-3p, hsa-miR-27a-3p, hsa-miR-27a-5p, hsa-miR-27b-3p, hsa-miR-2909, hsa-miR-3155a, hsa-miR-3155b, hsa-miR-3184-5p, hsa-miR-331-5p, hsa-miR-3609, hsa-miR-3681-3p, hsa-miR-3973, hsa-miR-423-5p, hsa-miR-4278,
hsa-miR-4483, hsa-miR-4651, hsa-miR-4678, hsa-miR-4726-3p, hsa-miR-484, hsa-miR-5194, hsa-miR-520g-3p, hsa-miR-520h, hsa-miR-548ah-5p, hsa-miR-597-5p, hsa-miR-608, hsa-miR-6734-5p, hsa-miR-6738-5p, hsa-miR-6764-5p, hsa-miR-6782-5p, hsa-miR-6789-5p, hsa-miR-6805-5p, hsa-miR-6824-5p, hsa-miR-6834-5p, hsa-miR-6840-3p, hsa-miR-6846-5p, hsa-miR-6848-5p, hsa-miR-6890-3p, hsa-miR-7977, hsa-miR-8062,
hsa-miR-8079, hsa-miR-935, hsa-miR-99a-5p
